Fibroblast, Peritoneum
Homo sapiens, CellMarker 2.0

Cell Ontology: CL:0000057
Papers: Single-cell transcriptomics provides new insights into the role of fibroblasts during peritoneal fibrosis. Clinical and translational medicine 2021 (PMID 33784014)
Tissue: Peritoneum
Condition: normal

Marker genes (3):
- COL1A2 (collagen type I alpha 2 chain): experiment (PMID 33784014)
- LUM (lumican): experiment (PMID 33784014)
- MMP2 (matrix metallopeptidase 2): experiment (PMID 33784014)
